Organism: Rattus norvegicus
Source: Rat Genome Database, Mammalian Phenotype annotations

Genes whose perturbation gives this phenotype (1):
- Shc1 (SHC adaptor protein 1): PMID:31202267

Phenotype: decreased tumor incidence
less than the expected number of neoplasms in a specific population in a given time period
Identifier: MP:0002052
Synonyms: decreased neoplasm incidence; decreased tumour incidence; increased resistance to neoplasm development; increased resistance to tumor development; increased resistance to tumour development; reduced tumor incidence
Parent terms: is a abnormal tumor incidence
